Organism: Homo sapiens
Source: Enrichr library DisGeNET
Set type: genes associated with a disease
Resource: https://www.disgenet.org

Genes (63):
- TERT (telomerase reverse transcriptase)
- CRP (C-reactive protein)
- IGFBP3 (insulin like growth factor binding protein 3)
- SDHC (succinate dehydrogenase complex subunit C)
- CXCL8 (C-X-C motif chemokine ligand 8)
- MLH1 (mutL homolog 1)
- HPP1
- MUC6 (mucin 6, oligomeric mucus/gel-forming (gene/pseudogene))
- TRPM7 (transient receptor potential cation channel subfamily M member 7)
- PPARG (peroxisome proliferator activated receptor gamma)
- DNMT1 (DNA methyltransferase 1)
- GSTT1 (glutathione S-transferase theta 1)
- GSTP1 (glutathione S-transferase pi 1)
- MSH6 (mutS homolog 6)
- FAP (fibroblast activation protein alpha)
- GSTA1 (glutathione S-transferase alpha 1)
- ESR2 (estrogen receptor 2)
- NAT2 (N-acetyltransferase 2)
- EPHX1 (epoxide hydrolase 1)
- SLC7A2 (solute carrier family 7 member 2)
- ENG (endoglin)
- PTGS1 (prostaglandin-endoperoxide synthase 1)
- PAK1 (p21 (RAC1) activated kinase 1)
- PTEN (phosphatase and tensin homolog)
- TNF (tumor necrosis factor)
- PTGS2 (prostaglandin-endoperoxide synthase 2)
- GAST (gastrin)
- AHR (aryl hydrocarbon receptor)
- GATA6 (GATA binding protein 6)
- GSTM1 (glutathione S-transferase mu 1)
- EIF4E (eukaryotic translation initiation factor 4E)
- DICER1 (dicer 1, ribonuclease III)
- XRCC1 (X-ray repair cross complementing 1)
- IL13 (interleukin 13)
- AKT1 (AKT serine/threonine kinase 1)
- CYP1A1 (cytochrome P450 family 1 subfamily A member 1)
- BRAF (B-Raf proto-oncogene, serine/threonine kinase)
- NAT1 (N-acetyltransferase 1)
- RUNX3 (RUNX family transcription factor 3)
- PMS2 (PMS1 homolog 2, mismatch repair system component)
- KLLN (killin, p53 regulated DNA replication inhibitor)
- MSH2 (mutS homolog 2)
- ALDH2 (aldehyde dehydrogenase 2 family member)
- HFE (homeostatic iron regulator)
- ALOX5 (arachidonate 5-lipoxygenase)
- IGF1 (insulin like growth factor 1)
- MUTYH (mutY DNA glycosylase)
- ALOX15 (arachidonate 15-lipoxygenase)
- KEAP1 (kelch like ECH associated protein 1)
- SEC23B (SEC23 homolog B, COPII component)
- PTGIS (prostaglandin I2 synthase)
- SDHB (succinate dehydrogenase complex iron sulfur subunit B)
- MUC5AC (mucin 5AC, oligomeric mucus/gel-forming)
- PIK3CA (phosphatidylinositol-4,5-bisphosphate 3-kinase catalytic subunit alpha)
- MT-CO1 (mitochondrially encoded cytochrome c oxidase I)
- IL10 (interleukin 10)
- SDHD (succinate dehydrogenase complex subunit D)
- CYP1A2 (cytochrome P450 family 1 subfamily A member 2)
- POLD1 (DNA polymerase delta 1, catalytic subunit)
- SGSM3 (small G protein signaling modulator 3)
- APC (APC regulator of Wnt signaling pathway)
- AKR1A1 (aldo-keto reductase family 1 member A1)
- CD44 (CD44 molecule (IN blood group))

Set: Polyp of large intestine
